Organism: Homo sapiens
Source: Harmonizome dataset GeneSigDB Published Gene Signatures
Set type: PubMedID
Association: gene-PubMedID associations by PubMedID of publication reporting gene signature
Measurement: association by data aggregation

Genes (19):
- ANTXR1 (ANTXR cell adhesion molecule 1)
- MGAT3 (beta-1,4-mannosyl-glycoprotein 4-beta-N-acetylglucosaminyltransferase)
- IFNL1 (interferon lambda 1)
- CCL5 (C-C motif chemokine ligand 5)
- BDKRB2 (bradykinin receptor B2)
- UGT2B17 (UDP glucuronosyltransferase family 2 member B17)
- CAPN8 (calpain 8)
- ANXA1 (annexin A1)
- CHGA (chromogranin A)
- AVP (arginine vasopressin)
- S100P (S100 calcium binding protein P)
- CD36 (CD36 molecule (CD36 blood group))
- JUN (Jun proto-oncogene, AP-1 transcription factor subunit)
- GAB2 (GRB2 associated binding protein 2)
- TNFRSF4 (TNF receptor superfamily member 4)
- MIF (macrophage migration inhibitory factor)
- HOXA7 (homeobox A7)
- TNFRSF11B (TNF receptor superfamily member 11b)
- UGT2B15 (UDP glucuronosyltransferase family 2 member B15)

Gene list: 20124474-Table2
Study: PMID:20124474
Link: http://genesigdb.org/genesigdb/signaturedetail.jsp?signatureId=20124474-Table2
